# RARG (retinoic acid receptor gamma)

Organism: Homo sapiens
Source: ChEA3 tissue library, ovary
Content: genes co-expressed with the factor in samples of this tissue

Co-expressed genes (300):
ZFP64, H1-9P, MRPL37P1, TUBBP1, CHCHD3, SEMA3F, NOS2P3, RP11-386I23.1, RPS7P9, HMGB3P6, NCBP2AS2, BMPR1AP2, AC026271.5, AIRE, AC073052.1, CIMIP5, RP11-126F18.2, RP11-290O12.1, NPM1P33, RP11-33B1.1, KB-1396H2.2, NDUFB4, NDUFB4P9, PGAM1P5, SLC25A41,
TNFRSF17, MTND6P19, RP11-244K5.6, AC078899.3, C1QBPP1, RP1-276J11.3, ADAM20P2, WDR45, PUDPP3, AC009474.1, RP11-131J4.12, RSU1P3, EZHIP, RP11-728C8.1, RPS3AP34, CTC-232H10.1, ARPC3P1, CTC-534B23.1, ALMS1P1, ACTRT2, RP11-553L6.3, GS1-383H3.6, RP11-885B4.2, RPL23AP91, RP11-338N12.1,
OR10T1P, RPL5P16, RP5-1025A1.2, AC012493.1, RP11-745I13.1, ELOCP2, RPL7P21, RPS4XP19, HNRNPA3P3, HNRNPA1P61, OR4Q1P, RP11-378I6.2, SLC30A2, OR5AC4P, FBXO36P1, TAAR4P, NCAPGP2, RP11-118D22.3, RP1-290I10.2, HMGB3P26, AP003385.2, OSBPL9P2, IGHV3-57, AC092570.1, OR2H5P,
CHMP3, PTP4A1P6, TUBA5P, SUCLA2P3, MARK2P17, SPDYE18, RP4-673D20.6, POU5F1B, RP4-792G4.3, HINT2P1, RP11-123C21.3, VENTXP4, CHCHD3P2, HMGB3P14, CYB5D1, GU182343.1, RP11-21I4.2, UGT1A13P, RPL6P27, TSEN15P2, RP11-359H3.1, RP11-395G17.1, PRG2, RP3-469D22.1, RP11-568G20.2,
PLXDC1, RP11-624L12.1, YAP1P1, TUBB8, SOCS5P5, TRBV12-2, RP11-1223D19.2, MTND1P35, KRT18P12, RP11-339A11.1, RPS15AP18, VPS26AP1, RPL5P20, IGHV3OR16-6, MTND1P16, RP11-218E15.1, RP11-54F2.1, AK4P6, AC103563.7, MTCO1P14, AC025263.3, MANSC4, RP11-707M1.7, RP11-428P16.3, MRPL45P1,
GS1-165B14.2, CNNM2, PRKY, RP11-514O12.4, SEPTIN7P3, NPM1P39, KB-1572G7.4, FTLP6, RP11-175P19.2, OR4A1P, SSX4, SSX4B, MAP3K12, IQCC, AC133551.1, IMPDH1P11, RPL7AP56, PVALB, CTNNBL1, SMIM35, TRAV4, OR5BJ1P, CATSPER3, CCDC159, SLC39A6,
BX842568.2, PABPC1L2A, PCLO, SHLD2P3, CHCHD4P3, MCHR2, MRPL58, CTSE, RP11-536C10.12, MUTYH, NDUFB4P3, BCL6B, RP5-837I24.1, SNRPEP9, FXYD5, CFAP144P1, RP11-619A10.1, MADD, TTC24, OR2A14, HNRNPA1P21, RPS18P13, TP53TG3F, SETP10, PHB1P19,
HOXC9, HDAC1P2, DNAL4, DNAJA1P1, MAP6, RP11-203L2.3, NDUFB4P2, ACTG1P9, TJAP1, RP11-832N8.1, CTPS2, RTL5, OR56A1, RP11-123M21.2, TSPYL6, OR10G7, RP11-445O16.2, RP11-791G16.4, RP11-95M15.2, AC007318.5, ST13P10, RP11-435I10.4, RP11-1H8.6, RPS3AP40, RTL1,
RP11-1217F2.21, KCNAB3, SIX3, RP11-570G20.1, KCNMB3, RP11-263K4.1, RP11-383F6.1, RP11-461G12.2, TTC3P1, PRELID1P4, EFHD2, DISP2, RP13-15M17.1, FAR2P3, TMOD4, PCDHGB8P, RBM22P2, THUMPD3P1, AIMP1P1, RP11-756P10.3, ASTL, PXT1, ZBED10P, RPS27P20, BRDT,
RPL17P33, VEGFD, CD1A, ZNF402P, MRPL28, CDC42P5, PRELID1P3, APOBEC3C, RPS18P6, S100A1, TVP23CP1, FMR1, PRELID3BP6, USP8P1, AC009506.2, MTCO1P15, AC009022.1, CYTIP, CYP4V2, TMEM179, RP11-44D5.1, PCDHB7, RP11-392E22.9, KRT17P7, LYSMD1,
GNAZ, TOMM20P2, RP11-10G12.2, HCG4P3, DIPK1B, RPL3P6, AKR1C5P, HSPD1P10, DRC11, AP000350.6, BARX2, BTNL8, MTMR12, KRT8P48, CHCHD3P1, ECD, CROCCP3, PRKCZ, TMEM132B, TPM4P1, DHX29, RP4-592A1.2, MX2, RP11-140L24.4, AC090498.1,
TCEAL6, EN1, RP11-644F5.10, RP11-172F4.2, CTC-487M23.8, RP11-129H15.4, KDM3A, ANKRD62P1, SALL4P7, ARHGAP42P1, PRELID1, PAX2, MBTD1, MMACHC, NUTM2A, FLT3LG, FBXL21P, IGHV1OR15-2, DROSHA, AC087499.5, KCNA7, FBXL8, PFN1P1, AADACL4, TMEM200C
